Streptococcus Elongation factor G (Stre-coc fusA)
Therapeutic Target Database, successful target

Gene: Stre-coc fusA
Synonyms: fusA; EF-G
Class: Acid anhydrides hydrolase
Function: Catalyzes the GTP-dependent ribosomal translocation step during translation elongation. During this step, the ribosome changes from the pre-translocational (PRE) to the post- translocational (POST) state as the newly formed A-site-bound peptidyl-tRNA and P-site-bound deacylated tRNA move to the P and E sites, respectively. Catalyzes the coordinated movement of the two tRNA molecules, the mRNA and conformational changes in the ribosome.

Drugs by highest clinical status
Approved: Fusidic Acid (inhibitor)
Investigative: Guanosine-5'-Diphosphate (inhibitor)
